Organism: Caenorhabditis elegans
Source: WormEnrichr library GO Biological Process AutoRIF
Set type: genes linked to the term through PubMed papers that mention both

Genes (36):
- cdk-1 (Cyclin-dependent kinase 1)
- lin-23 (F-box domain-containing protein;F-box/WD repeat-containing protein lin-23)
- cdt-1 (CDT1 Geminin-binding domain-containing protein)
- lig-4 (DNA ligase IV)
- skpt-1 (F-box domain-containing protein)
- cki-1 (Cyclin-dependent kinase inhibitor 1)
- daf-16 (Forkhead box protein O)
- dpy-22 (Mediator of RNA polymerase II transcription subunit 12)
- C25G6.3 (AMP-dependent synthetase/ligase domain-containing protein)
- pat-4 (Integrin-linked protein kinase homolog pat-4)
- ina-1 (Integrin alpha ina-1)
- mpk-1 (Mitogen-activated protein kinase mpk-1)
- lin-1 (ETS domain-containing protein)
- sur-2 (Mediator of RNA polymerase II transcription subunit 23)
- unc-52 (Basement membrane proteoglycan;Basement membrane-specific heparan sulfate proteoglycan core protein;Ig-like domain-containing protein)
- slt-1 (Slit homolog 1 protein)
- cye-1 (G1/S-specific cyclin-E)
- gld-1 (Female germline-specific tumor suppressor gld-1)
- cdk-5 (Cyclin-dependent-like kinase 5)
- let-19 (Mediator of RNA polymerase II transcription subunit 13)
- ddb-1 (DNA damage-binding protein 1)
- cki-2 (Cyclin-dependent kinase inhibitor domain-containing protein)
- lin-35 (Retinoblastoma-like protein homolog lin-35)
- cdk-4 (Cyclin-dependent kinase 4 homolog)
- unc-97 (LIM domain-containing protein unc-97)
- cdk-2 (Cyclin-dependent kinase 2;cyclin-dependent kinase)
- lin-10 (Protein lin-10)
- cul-4 (Cullin-4)
- glr-1 (Glutamate receptor 1)
- cdk-8 (Cyclin-dependent kinase 8)
- unc-11 (Phosphatidylinositol-binding clathrin assembly protein unc-11)
- sax-3 (Protein sax-3)
- cyd-1 (G1/S-specific cyclin-D)
- cic-1 (Cyclin-C)
- cdc-25.1 (M-phase inducer phosphatase cdc-25.1)
- F15E6.3 (Glycine-rich cell wall structural protein)

Gene set: regulation of cyclin-dependent protein kinase activity (GO:1904029)
